# tetraparesis

Organism: Homo sapiens
Source: Harmonizome dataset HPO Gene-Disease Associations
Set type: phenotype
Association: gene-phenotype associations by mapping disease genes to disease phenotypes
Measurement: association by data aggregation

Weakness of all four limbs. (Human Phenotype Ontology, HP_0002273)

Genes (9):
ARFGEF2, BSCL2, C9orf72, COL4A1, GBE1, GJA1, PNP, SQSTM1, TNFRSF11A

Link: http://compbio.charite.de/hpoweb/showterm?id=HP:0002273
